# RNA polymerase I complex

Organism: Dictyostelium discoideum
Source: Gene Ontology annotations
Aspect: cellular component
Evidence codes: IBA biological aspect of ancestor; IEA electronic annotation; ISS sequence or structural similarity

RNA polymerase I, one of three nuclear DNA-directed RNA polymerases found in all eukaryotes, is a multisubunit complex; typically it produces rRNAs. Two large subunits comprise the most conserved portion including the catalytic site and share similarity with other eukaryotic and bacterial multisubunit RNA polymerases. The remainder of the complex is composed of smaller subunits (generally ten or more), some of which are also found in RNA polymerase III and others of which are also found in RNA polymerases II and III. Although the core is competent to mediate ribonucleic acid synthesis, it requires additional factors to select the appropriate template.

Genes annotated directly (3):
- rpa1 (RNA polymerase I, largest subunit): part of, ISS; IBA; IEA
- rpc2 (RNA polymerase III, second largest subunit): part of, ISS
- rpb6 (RNA polymerase I core subunit): part of, IBA

Genes annotated directly: part of, ISS; IBA (10):
- rpa12 (RNA polymerase I subunit)
- rpa2 (RNA polymerase I, second largest subunit)
- rpa43 (RNA polymerase I subunit)
- rpa49 (hypothetical protein)
- rpa5 (RNA polymerase I subunit)
- rpb10 (RNA polymerase I core subunit)
- rpb12 (RNA polymerase I core subunit)
- rpb5 (RNA polymerase I core subunit)
- rpb8 (RNA polymerase I core subunit)
- rpc19 (hypothetical protein)

Identifier: GO:0005736
Synonyms: DNA-directed RNA polymerase I complex
Parent terms: is a DNA-directed RNA polymerase complex; is a nuclear protein-containing complex; part of nucleolus
